Term: congenital heart disease
Species: Homo sapiens
Database: DISEASES (Jensen lab), experiments channel; confidence from 1 to 5
Description: A physical disorder that is characterized by problems with the heart's structure that are present at birth.
Identifier: DOID:1682
Synonyms: congenital anomaly of cardiovascular system; congenital anomaly of heart; CONGENITAL HEART ANOMALIES; congenital heart defect; congenital heart defects; Heart Abnormalities
Parent terms: is a physical disorder; is a heart disease; is a Cardiovascular Abnormalities; is a Developmental Disease

Genes annotated directly: confidence 1, TIGA (23):
ACSS2, ARHGEF4, C16orf95, CAPN11, FAM168B, GK5, GSS, HSP90AB1, KCNN2, MRPL14, MYH7B, MYMX, NFKBIE, PLEKHB2, POLR1C, SLC29A1, SLC35B2, SLC35B3, STX18, TFDP2, TMEM63B, TRPC4AP, YTHDC2

Genes annotated directly: confidence 2, TIGA (10):
- MAML3 (mastermind like transcriptional coactivator 3)
- ATG4D (autophagy related 4D cysteine peptidase)
- SCOC (short coiled-coil protein)
- SLC44A2 (solute carrier family 44 member 2 (CTL2 blood group))
- ILF3 (interleukin enhancer binding factor 3)
- AP1M2 (adaptor related protein complex 1 subunit mu 2)
- KRI1 (KRI1 homolog)
- DNM2 (dynamin 2)
- CDKN2D (cyclin dependent kinase inhibitor 2D)
- QTRT1 (queuine tRNA-ribosyltransferase catalytic subunit 1)
